Compound: GIVINOSTAT
Species: Homo sapiens
Database: DGIdb

Targets (10):
- HDAC4 (histone deacetylase 4): inhibitor; GuideToPharmacology, TALC, TdgClinicalTrial
- HDAC7 (histone deacetylase 7): inhibitor; GuideToPharmacology, TALC, TdgClinicalTrial
- HDAC5 (histone deacetylase 5): inhibitor; GuideToPharmacology, TALC, TdgClinicalTrial
- HDAC10 (histone deacetylase 10): inhibitor; TALC, TdgClinicalTrial
- HDAC2 (histone deacetylase 2): inhibitor; GuideToPharmacology, TALC, TdgClinicalTrial
- HDAC3 (histone deacetylase 3): inhibitor; GuideToPharmacology, TALC, TdgClinicalTrial
- HDAC1 (histone deacetylase 1): inhibitor; GuideToPharmacology, TALC, TTD, TdgClinicalTrial
- HDAC9 (histone deacetylase 9): inhibitor; GuideToPharmacology, TALC, TTD, TdgClinicalTrial
- HDAC6 (histone deacetylase 6): inhibitor; GuideToPharmacology, TALC, TdgClinicalTrial
- HDAC8 (histone deacetylase 8): inhibitor; GuideToPharmacology, TALC, TdgClinicalTrial
